MP_ABNORMAL_SPIRAL_LIMBUS_MORPHOLOGY
Mus musculus, MSigDB 2026.2.Mm, Mammalian Phenotype Ontology

any structural anomaly in the border of the spiral lamina, i.e. the thickened periosteum covering the upper plate of the bony spiral lamina of the cochlea

Exact source: MP:0004287

Members (7):
Atp6v1b1, Gabrb2, Pou3f4, Slc12a2, Tgfb2, Naglu, Slc26a4
